ICD10:L25
Homo sapiens, DISEASES (Jensen lab), knowledge channel; confidence from 1 to 5

Genes annotated directly (2):
- FLG (filaggrin): confidence 5, MedlinePlus
- CARD11 (caspase recruitment domain family member 11): confidence 5, MedlinePlus
